prostate gland epithelium morphogenesis
Mus musculus, miEAA, miRPathDB GO Biological process mature

microRNAs (2):
mmu-miR-503-5p, mmu-miR-664-3p
